Disease: osteomalacia
Species: Saccharomyces cerevisiae S288C
Database: Alliance of Genome Resources disease annotations
Description: A bone remodeling disease that has material basis in a vitamin D deficiency which results in softening located in bone.
Identifier: DOID:10573
Synonyms: adult rickets
Parent terms: is a bone remodeling disease; is a rickets
Evidence codes: ISS sequence or structural similarity

Associated genes (1):
- PHO8 (alkaline phosphatase PHO8): implicated, ISS based on ALPL (Hsa) PMID:25860149
